microRNA set: regulation of defense response to virus by virus
Species: Homo sapiens
Database: miEAA, miRPathDB GO Biological process mature

microRNAs (2):
- hsa-miR-224-5p
- hsa-miR-3927-5p
